scopolamine
Homo sapiens, Probes & Drugs

Targets (9):
- CHRM1 (cholinergic receptor muscarinic 1): antagonist; biochemical pActivity 9.0; cellular pActivity 8.52; drug target
- CHRM5 (cholinergic receptor muscarinic 5): biochemical pActivity 8.4
- PDGFB (platelet derived growth factor subunit B): inhibitor
- CHRM3 (cholinergic receptor muscarinic 3): biochemical pActivity 8.4
- CHRM2 (cholinergic receptor muscarinic 2): biochemical pActivity 8.4
- CHRM4 (cholinergic receptor muscarinic 4): antagonist; biochemical pActivity 9.3; cellular pActivity 8.42
- CHRNB2 (cholinergic receptor nicotinic beta 2 subunit): inducer, inhibitor
- MACHR-A: biochemical pActivity 9.06
- CHRNA4 (cholinergic receptor nicotinic alpha 4 subunit): inducer, inhibitor
